Organism: Homo sapiens
Source: Harmonizome dataset WikiPathways Pathways 2024
Set type: pathway
Association: protein-pathway associations from curated pathways
Measurement: association by literature curation

Genes (72):
- ACKR1 (atypical chemokine receptor 1 (Duffy blood group))
- AGTR1 (angiotensin II receptor type 1)
- AGTR2 (angiotensin II receptor type 2)
- ATP8A1 (ATPase phospholipid transporting 8A1)
- AVPR1A (arginine vasopressin receptor 1A)
- AVPR1B (arginine vasopressin receptor 1B)
- AVPR2 (arginine vasopressin receptor 2)
- BDKRB1 (bradykinin receptor B1)
- BDKRB2 (bradykinin receptor B2)
- BRS3 (bombesin receptor subtype 3)
- C3AR1 (complement C3a receptor 1)
- C5AR1 (complement C5a receptor 1)
- CCKAR (cholecystokinin A receptor)
- CCKBR (cholecystokinin B receptor)
- CCR1 (C-C motif chemokine receptor 1)
- CCR10 (C-C motif chemokine receptor 10)
- CCR2 (C-C motif chemokine receptor 2)
- CCR3 (C-C motif chemokine receptor 3)
- CCR4 (C-C motif chemokine receptor 4)
- CCR5 (C-C motif chemokine receptor 5)
- CCR6 (C-C motif chemokine receptor 6)
- CCR7 (C-C motif chemokine receptor 7)
- CCR8 (C-C motif chemokine receptor 8)
- CCR9 (C-C motif chemokine receptor 9)
- CX3CR1 (C-X3-C motif chemokine receptor 1)
- CXCR1 (C-X-C motif chemokine receptor 1)
- CXCR2 (C-X-C motif chemokine receptor 2)
- CXCR3 (C-X-C motif chemokine receptor 3)
- CXCR4 (C-X-C motif chemokine receptor 4)
- CXCR5 (C-X-C motif chemokine receptor 5)
- CXCR6 (C-X-C motif chemokine receptor 6)
- EDNRA (endothelin receptor type A)
- EDNRB (endothelin receptor type B)
- FPR1 (formyl peptide receptor 1)
- FPR2 (formyl peptide receptor 2)
- FPR3 (formyl peptide receptor 3)
- FSHR (follicle stimulating hormone receptor)
- GALR1 (galanin receptor 1)
- GALR2 (galanin receptor 2)
- GALR3 (galanin receptor 3)
- GHSR (growth hormone secretagogue receptor)
- GNRHR (gonadotropin releasing hormone receptor)
- GRPR (gastrin releasing peptide receptor)
- HCRTR1 (hypocretin receptor 1)
- LHCGR (luteinizing hormone/choriogonadotropin receptor)
- MC1R (melanocortin 1 receptor)
- MC2R (melanocortin 2 receptor)
- MC3R (melanocortin 3 receptor)
- MC4R (melanocortin 4 receptor)
- MC5R (melanocortin 5 receptor)
- NMBR (neuromedin B receptor)
- NPY1R (neuropeptide Y receptor Y1)
- NPY2R (neuropeptide Y receptor Y2)
- NPY4R (neuropeptide Y receptor Y4)
- NPY5R (neuropeptide Y receptor Y5)
- NTSR1 (neurotensin receptor 1)
- OPRD1 (opioid receptor delta 1)
- OPRK1 (opioid receptor kappa 1)
- OPRL1 (opioid related nociceptin receptor 1)
- OPRM1 (opioid receptor mu 1)
- OXTR (oxytocin receptor)
- SSTR1 (somatostatin receptor 1)
- SSTR2 (somatostatin receptor 2)
- SSTR3 (somatostatin receptor 3)
- SSTR4 (somatostatin receptor 4)
- SSTR5 (somatostatin receptor 5)
- TAC4 (tachykinin precursor 4)
- TACR1 (tachykinin receptor 1)
- TACR2 (tachykinin receptor 2)
- TACR3 (tachykinin receptor 3)
- TRHR (thyrotropin releasing hormone receptor)
- TSHR (thyroid stimulating hormone receptor)

Set: Peptide GPCRs
Link: https://www.wikipathways.org/pathways/WP24.html
